relaxation of vascular associated smooth muscle
Macaca mulatta, Gene Ontology annotations

A negative regulation of smooth muscle contraction resulting in relaxation of vascular smooth muscle. The relaxation is mediated by a decrease in the phosphorylation state of myosin light chain. This can be achieved by removal of calcium from the cytoplasm to the sarcoplasmic reticulum lumen through the action of Ca2+ ATPases leading to a decrease myosin light chain kinase activity, and through calcium-independent pathways leading to a increase in myosin light chain phosphatase activity.

Identifier: GO:0060087
Synonyms: relaxation of vascular smooth muscle; vascular smooth muscle relaxation
Parent terms: is a relaxation of smooth muscle; is a negative regulation of smooth muscle contraction; part of vasodilation
Aspect: biological process
Evidence codes: IEA electronic annotation; ISS sequence or structural similarity

Genes annotated directly (4):
- INS (insulin): involved in, IEA
- PRKG1 (protein kinase cGMP-dependent 1): involved in, IEA
- RGS2 (regulator of G protein signaling 2): involved in, IEA
- SOD1 (superoxide dismutase 1): involved in, ISS
